Gene list: cancer overexpresed genes
Species: Homo sapiens
Database: Enrichr library Enrichr Users Contributed Lists 2020
Set type: gene lists contributed by users
Resource: https://maayanlab.cloud/Enrichr

Genes (28):
AKAP12, ALAS2, CA1, CACNB2, CHDH, COL9A2, COL9A3, FMOD, FRY, HBB, HBD, HSP90AB1, HSP90AB3P, ID3, IL17RB, KLF1, LEF1, LRRN1, MMP9, NINL, PDGFD, RASGRF1, SGPP1, SGPP2, SLC4A1,
TCF4, TEAD2, UGCG
